Bile Duct Hyperplasia
Homo sapiens, Harmonizome dataset DisGeNET Gene-Disease Associations

Link: https://www.disgenet.org/browser/0/1/0/C3672440
Set type: disease
Association: gene-disease associations curated from genetic association studies
Measurement: genetic association by data aggregation from genome-wide association and other genetic association studies

Genes (9):
EPHB2, GPT, MUC1, MAPK1, MLYCD, E2F1, JUND, FOXP3, FBXW7
